Organism: Rattus norvegicus
Source: miEAA, GO Annotations mature

microRNAs (2):
rno-miR-150-5p, rno-miR-126a-3p

microRNA set: positive regulation of cell migration involved in sprouting angiogenesis (GO:0090050)
